TSPY1
Homo sapiens, Harmonizome dataset Pathway Commons Protein-Protein Interactions

testis specific protein, Y-linked 1. The protein encoded by this gene is found only in testicular tissue and may be involved in spermatogenesis. Approximately 35 copies of this gene are present in humans, but only a single, nonfunctional orthologous gene is found in mouse. Two transcript variants encoding different isoforms have been found for this gene. [provided by RefSeq, Oct 2010] (NCBI Entrez Gene Database, 7258)

Link: http://www.ncbi.nlm.nih.gov/gene/7258
Set type: interacting protein
Association: protein-protein associations from low-throughput or high-throughput protein-protein interaction data
Measurement: association by data aggregation

Genes (7):
AR, CSNK2A1, UBC, H2AC20, EEF1A1, H2BC21, EEF1A2
